Organism: Rattus norvegicus
Source: Gene Ontology annotations
Aspect: biological process
Evidence codes: IEA electronic annotation; ISO sequence orthology; ISS sequence or structural similarity

Genes annotated directly (4):
- Vps4a (vacuolar protein sorting 4 homolog A): involved in, ISS; ISO
- Aurkb (aurora kinase B): involved in, ISS
- Zfyve19 (zinc finger FYVE-type containing 19): involved in, IEA; ISO
- Chmp4c (charged multivesicular body protein 4C): involved in, ISS; ISO

GO term: mitotic cytokinesis checkpoint signaling
A signaling process that contributes to a mitotic cell cycle checkpoint that detects a defect in cytokinesis and prevents further rounds of nuclear division until cytokinesis is completed.
Identifier: GO:0044878
Synonyms: mitotic cytokinesis checkpoint; signal transduction involved in mitotic cytokinesis checkpoint; signaling pathway involved in mitotic cytokinesis checkpoint; signalling cascade involved in mitotic cytokinesis checkpoint
Parent terms: is a mitotic cell cycle checkpoint signaling; is a negative regulation of G2/M transition of mitotic cell cycle
